Organism: Bos taurus
Source: Gene Ontology annotations
Aspect: biological process
Evidence codes: IEA electronic annotation; ISS sequence or structural similarity

Genes annotated directly (3):
- MICU1 (mitochondrial calcium uptake 1): involved in, ISS
- EFHD1 (EF-hand domain family member D1): involved in, ISS
- LETM1 (leucine zipper and EF-hand containing transmembrane protein 1): involved in, IEA; ISS

GO term: regulation of cellular hyperosmotic salinity response
Any process that modulates the frequency, rate or extent of cellular hyperosmotic salinity response.
Identifier: GO:1900069
Synonyms: regulation of cellular response to hyperosmotic salt stress
Parent terms: is a regulation of cellular response to osmotic stress; is a regulation of response to salt stress
Regulates: regulates cellular hyperosmotic salinity response
